Organism: Homo sapiens
Source: Enrichr library Rare Diseases GeneRIF ARCHS4 Predictions
Set type: genes associated with a disease
Resource: https://www.ncbi.nlm.nih.gov/gene/about-generif

Genes (200):
ADH7 AGR3 ALDH3B1 ALS2CL ANKRD65 APOBEC4 AQP3 AQP5 ARHGEF12 ARHGEF37 ARHGEF5 ATP2C2 ATP6V0A4 ATP8B1 B3GNT3 B4GALNT3 BAIAP2L1 BICDL2 BPIFB1 C11orf16 C11orf97 C1orf116 C1orf87 C9orf152 CACNG6
CAPN8 CAPN9 CAPS CAPSL CAST CCDC17 CCDC190 CCDC33 CCDC78 CD164L2 CDC42BPG CDH1 CDHR3 CDS1 CEACAM5 CELSR1 CFAP100 CFAP126 CFAP141 CFAP157 CFAP43 CFAP44 CFAP45 CFAP52 CFAP65
CFAP70 CFAP73 CFAP90 CGN CHST9 CIBAR2 CIMIP1 CLCA4 CLDN4 CLDN7 CLDN8 CLIC6 CLMN CLXN CMTM4 CNGA4 CNNM4 COBL CR392000.1 CRACDL CROCC2 CRYBA2 CTNND1 CWH43 CXCL17
CYB561 CYP2B7P CYP2F1 CYP4B1 DCDC2B DHRS9 DNAAF1 DNAH10 DNAH12 DNAH2 DNAH3 DNAH5 DNAH9 DNAI1 DNAI2 DNAJA4 DRC1 DRC3 DTHD1 DUOX1 DUOXA1 ECT2L EHF ELF3 EPB41L4B
EPCAM EPS8L1 ERICH3 ERN2 ESRP2 F11R FAM216B FAM3D FAM81B FOXJ1 FUT3 FXYD3 GAS2L2 GGT6 GPR15LG GRHL2 GSTA2 HSD11B2 IRF6 JUP KIAA1217 KIAA1671 KLF5 LDLRAD1 LOC102723475
LRP11 LRRC10B LRRC23 LRRC46 LRRC71 MFSD6 MS4A8 MSMB MUC1 MUC15 MUC20 MUC4 MYH14 MYO1D MYO5B NHLRC4 NHSL3 NWD1 ODAD1 PATJ PCDH1 PIGR PLEKHG7 PLEKHS1 POF1B
PPL PRR15 PRR15L PRSS8 RAB25 RBM47 ROPN1L RP11-467J12.4 RSPH1 RSPH4A SAXO2 SCGB1A1 SCGB3A1 SCNN1A SCNN1B SHROOM3 SLC22A23 SLC34A2 SLC44A4 SLPI SNTN SPAG6 SPATA18 SPEF1 SPINT1
ST14 ST6GALNAC1 TACSTD2 TBC1D8 TEKT1 TFCP2L1 TFF3 TJP3 TMC4 TMEM190 TMT1A TPPP3 TRIM29 TSPAN1 TUBA4B UBXN10 USP43 VSIG2 VWA3B WDR38 WFDC2 WFDC6 WFS1 ZBTB7C ZMYND10

Set: Pseudohypoaldosteronism type 1 autosomal recessive
